regulation of monoatomic ion transport
Danio rerio, Gene Ontology annotations

Any process that modulates the frequency, rate or extent of the directed movement of charged atoms or small charged molecules into, out of or within a cell, or between cells, by means of some agent such as a transporter or pore.

Identifier: GO:0043269
Parent terms: is a regulation of transport
Regulates: regulates monoatomic ion transport
Child terms with annotated genes: regulation of metal ion transport (40); regulation of monoatomic ion transmembrane transport (39); positive regulation of monoatomic ion transport (10); negative regulation of monoatomic ion transport (6)
Aspect: biological process
Evidence codes: IEA electronic annotation

Genes annotated directly: involved in, IEA (6):
fxyd11, fxyd2, fxyd3, fxyd5, fxyd6l, fxyd7

Further genes annotated to more specific terms (45):
wnk3, bcl2l10, kcnj1a.1, gramd2aa, scn4aa, abcc9, tmem38a, stac3, selenon, wwp2, nkain1, kcnip1b, efhb, dpp6b, cacng6b, nos1, casq1b, si:dkey-43k4.5, si:ch211-266g18.10, akap6, scn4ab, kcnj1a.2, pln1, saraf, kcnip3a,
kcnip4b, kcnip2, kcnj1a.4, dpp6a, desma, kcnj1a.6, wnk4a, nkain2, casq1a, kcnj10b, kcnab2b, plcb3, aplnrb, aplnra, cacng1b, kcng3, orai1b, kcnj10a, nedd4l, kcnj1a.3
